Organism: Homo sapiens
Source: Rat Genome Database Pathway Ontology annotations
Evidence codes: EXP inferred from experiment

Genes annotated directly: EXP from SMPDB (24):
- DCTD (dCMP deaminase)
- CTPS1 (CTP synthase 1)
- DUT (deoxyuridine triphosphatase)
- TYMP (thymidine phosphorylase)
- NME6 (NME/NM23 nucleoside diphosphate kinase 6)
- DPYS (dihydropyrimidinase)
- DPYD (dihydropyrimidine dehydrogenase)
- CDA (cytidine deaminase)
- NT5C2 (5'-nucleotidase, cytosolic II)
- TYMS (thymidylate synthetase)
- CANT1 (calcium activated nucleotidase 1)
- DHODH (dihydroorotate dehydrogenase (quinone))
- UCKL1 (uridine-cytidine kinase 1 like 1)
- UPB1 (beta-ureidopropionase 1)
- UPP2 (uridine phosphorylase 2)
- ITPA (inosine triphosphatase)
- GDA (guanine deaminase)
- CAD (carbamoyl-phosphate synthetase 2, aspartate transcarbamylase, and dihydroorotase)
- CMPK2 (cytidine/uridine monophosphate kinase 2)
- UMPS (uridine monophosphate synthetase)
- TK1 (thymidine kinase 1)
- RRM2 (ribonucleotide reductase regulatory subunit M2)
- AK3 (adenylate kinase 3)
- RRM2B (ribonucleotide reductase regulatory TP53 inducible subunit M2B)

Pathway: mitochondrial neurogastrointestinal encephalopathy syndrome pathway
A severe autosomal recessive disorder due to defects in the p53-inducible ribonucleotide reductase RRM2B.
Identifier: PW:0002365
Parent terms: is a mitochondrial encephalomyopathy pathway; is a intestinal disease pathway
